Chikungunya
Homo sapiens, Enrichr library Rare Diseases AutoRIF Gene Lists

Set type: genes associated with a disease
Resource: https://amp.pharm.mssm.edu/geneshot/

Genes (147):
- ABO (ABO, alpha 1-3-N-acetylgalactosaminyltransferase and alpha 1-3-galactosyltransferase)
- ACR (acrosin)
- ADAMTS13 (ADAM metallopeptidase with thrombospondin type 1 motif 13)
- AFM (afamin)
- AGO2 (argonaute RISC catalytic component 2)
- AGO3 (argonaute RISC catalytic component 3)
- ALB (albumin)
- ANG (angiogenin)
- ARG1 (arginase 1)
- ASL (argininosuccinate lyase)
- ATF4 (activating transcription factor 4)
- BAD (BCL2 associated agonist of cell death)
- BAX (BCL2 associated X, apoptosis regulator)
- BCR (BCR activator of RhoGEF and GTPase)
- BECN1 (beclin 1)
- BIK (BCL2 interacting killer)
- BORA (BORA aurora kinase A activator)
- BST2 (bone marrow stromal cell antigen 2)
- C3 (complement C3)
- C6 (complement C6)
- CAD (carbamoyl-phosphate synthetase 2, aspartate transcarbamylase, and dihydroorotase)
- CAPS (calcyphosine)
- CASP1 (caspase 1)
- CASP3 (caspase 3)
- CASP8 (caspase 8)
- CAST (calpastatin)
- CBLIF (cobalamin binding intrinsic factor)
- CCL2 (C-C motif chemokine ligand 2)
- CCR2 (C-C motif chemokine receptor 2)
- CD244 (CD244 molecule)
- CD4 (CD4 molecule)
- CD40 (CD40 molecule)
- CD69 (CD69 molecule)
- CD74 (CD74 molecule)
- CHIA (chitinase acidic)
- CIC (capicua transcriptional repressor)
- CPE (carboxypeptidase E)
- CRP (C-reactive protein)
- CXCL10 (C-X-C motif chemokine ligand 10)
- CXCL8 (C-X-C motif chemokine ligand 8)
- CXCL9 (C-X-C motif chemokine ligand 9)
- CXCR3 (C-X-C motif chemokine receptor 3)
- DDO (D-aspartate oxidase)
- DDT (D-dopachrome tautomerase)
- DDX60 (DExD/H-box helicase 60)
- EFS (embryonal Fyn-associated substrate)
- EIF4E (eukaryotic translation initiation factor 4E)
- EPS15 (epidermal growth factor receptor pathway substrate 15)
- F2 (coagulation factor II, thrombin)
- FST (follistatin)
- FURIN (furin, paired basic amino acid cleaving enzyme)
- G3BP1 (G3BP stress granule assembly factor 1)
- G3BP2 (G3BP stress granule assembly factor 2)
- GAN (gigaxonin)
- GIP (gastric inhibitory polypeptide)
- GPI (glucose-6-phosphate isomerase)
- HLA-DQB1 (major histocompatibility complex, class II, DQ beta 1)
- HLA-DRB1 (major histocompatibility complex, class II, DR beta 1)
- HP (haptoglobin)
- HPD (4-hydroxyphenylpyruvate dioxygenase)
- IFIH1 (interferon induced with helicase C domain 1)
- IFIT1 (interferon induced protein with tetratricopeptide repeats 1)
- IFITM3 (interferon induced transmembrane protein 3)
- IFNAR1 (interferon alpha and beta receptor subunit 1)
- IL10 (interleukin 10)
- IL18 (interleukin 18)
- IL6 (interleukin 6)
- INA (internexin neuronal intermediate filament protein alpha)
- INS (insulin)
- INVS (inversin)
- IRF1 (interferon regulatory factor 1)
- IRF3 (interferon regulatory factor 3)
- IRF7 (interferon regulatory factor 7)
- ISG15 (ISG15 ubiquitin like modifier)
- ITCH (itchy E3 ubiquitin protein ligase)
- KDR (kinase insert domain receptor)
- KIT (KIT proto-oncogene, receptor tyrosine kinase)
- KLRC2 (killer cell lectin like receptor C2)
- KY (kyphoscoliosis peptidase)
- LAMP1 (lysosome associated membrane protein 1)
- LUM (lumican)
- MAG (myelin associated glycoprotein)
- MAL (mal, T cell differentiation protein (MAL blood group))
- MALL (mal, T cell differentiation protein like)
- MARCO (macrophage receptor with collagenous structure)
- MARS1 (methionyl-tRNA synthetase 1)
- MAVS (mitochondrial antiviral signaling protein)
- MBP (myelin basic protein)
- MIF (macrophage migration inhibitory factor)
- MIP (major intrinsic protein of lens fiber)
- MOS (MOS proto-oncogene, serine/threonine kinase)
- MSC (musculin)
- MSN (moesin)
- MTOR (mechanistic target of rapamycin kinase)
- MYD88 (MYD88 innate immune signal transduction adaptor)
- NAMPT (nicotinamide phosphoribosyltransferase)
- NES (nestin)
- NPC1 (NPC intracellular cholesterol transporter 1)
- NPS (neuropeptide S)
- NRL (neural retina leucine zipper)
- OAS1 (2'-5'-oligoadenylate synthetase 1)
- OAS2 (2'-5'-oligoadenylate synthetase 2)
- OAS3 (2'-5'-oligoadenylate synthetase 3)
- PARP1 (poly(ADP-ribose) polymerase 1)
- PCCA (propionyl-CoA carboxylase subunit alpha)
- PDC (phosducin)
- PHB1 (prohibitin 1)
- PHB2 (prohibitin 2)
- PI3 (peptidase inhibitor 3)
- POLE (DNA polymerase epsilon, catalytic subunit)
- POR (cytochrome p450 oxidoreductase)
- PREP (prolyl endopeptidase)
- PRNT (prion locus lncRNA, testis expressed)
- RAG1 (recombination activating 1)
- RAN (RAN, member RAS oncogene family)
- REN (renin)
- RHO (rhodopsin)
- RIGI (RNA sensor RIG-I)
- RPL32 (ribosomal protein L32)
- RTCA (RNA 3'-terminal phosphate cyclase)
- RTP4 (receptor transporter protein 4)
- SARS1 (seryl-tRNA synthetase 1)
- SAT1 (spermidine/spermine N1-acetyltransferase 1)
- SFN (stratifin)
- SMS (spermine synthase)
- SP4 (Sp4 transcription factor)
- SPR (sepiapterin reductase)
- SRC (SRC proto-oncogene, non-receptor tyrosine kinase)
- SRI (sorcin)
- SRL (sarcalumenin)
- SST (somatostatin)
- STAR (steroidogenic acute regulatory protein)
- STAT1 (signal transducer and activator of transcription 1)
- SUN2 (Sad1 and UNC84 domain containing 2)
- TANK (TRAF family member associated NFKB activator)
- TBK1 (TANK binding kinase 1)
- TERT (telomerase reverse transcriptase)
- TF (transferrin)
- THEMIS (thymocyte selection associated)
- TICAM1 (TIR domain containing adaptor molecule 1)
- TLE5 (TLE family member 5, transcriptional modulator)
- TLR3 (toll like receptor 3)
- TLR7 (toll like receptor 7)
- TNF (tumor necrosis factor)
- TNN (tenascin N)
- TSPAN9 (tetraspanin 9)
- XBP1 (X-box binding protein 1)
